microRNA set: Glycosaminoglycan biosynthesis - keratan sulfate
Species: Mus musculus
Database: miEAA, KEGG mature

microRNAs (50):
mmu-miR-124-3p mmu-miR-129-5p mmu-miR-181a-5p mmu-miR-182-5p mmu-miR-1930-5p mmu-miR-1952 mmu-miR-19b-3p mmu-miR-1b-5p mmu-miR-200a-3p mmu-miR-200b-3p mmu-miR-200c-3p mmu-miR-201-5p mmu-miR-204-5p mmu-miR-211-5p mmu-miR-297a-5p mmu-miR-297b-3p mmu-miR-297b-5p mmu-miR-297c-5p mmu-miR-301b-3p mmu-miR-3059-5p mmu-miR-329-3p mmu-miR-340-5p mmu-miR-343 mmu-miR-362-3p mmu-miR-369-3p
mmu-miR-381-3p mmu-miR-429-3p mmu-miR-452-5p mmu-miR-466a-3p mmu-miR-466b-3p mmu-miR-466c-3p mmu-miR-466d-3p mmu-miR-466d-5p mmu-miR-466e-3p mmu-miR-466f-3p mmu-miR-466f-5p mmu-miR-466i-3p mmu-miR-466i-5p mmu-miR-466k mmu-miR-466l-5p mmu-miR-466m-3p mmu-miR-466o-3p mmu-miR-466p-3p mmu-miR-467f mmu-miR-467g mmu-miR-539-3p mmu-miR-669f-3p mmu-miR-7b-5p mmu-miR-9-5p mmu-miR-96-5p
